# ovary

Organism: Homo sapiens
Source: Enrichr library Tissue Protein Expression from ProteomicsDB
Set type: proteins with high abundance in a cell line or tissue by mass spectrometry
Resource: https://www.proteomicsdb.org/

Genes (301):
AADACL4, ABCG8, ACTR3B, ADAM18, ADAM8, ADAMTS2, ADAMTS7, ADCY9, ADGRD1, AHI1, AICDA, ANKRD13D, ANKRD39, ANKRD46, ANKRD50, APBA3, APPBP2, AQP4, ATAD2B, ATAD5, ATG16L2, ATP13A2, ATP13A4, ATP5MC2, BANK1,
BANP, BCL6, BCOR, BTBD6, BTRC, C1orf210, CACNA1A, CARD18, CASP2, CCDC150, CCDC166, CCDC66, CCR5, CCRL2, CD19, CDC45, CDCA2, CDCA7, CDH10, CDT1, CDY1, CEACAM4, CERKL, CFTR, CHKA,
CHST13, CIMAP1B, CLCN2, CLEC4A, CLEC4E, CLEC5A, CLN8, CLPSL2, CNTN6, CREB3L1, CRLF1, CTDNEP1, CXCL2, CXCR1, DCLRE1C, DEAF1, DENND3, DIAPH3, DLGAP1, DNAJC27, DOLK, DRAM2, E2F7, ECSCR, EGLN2,
EMID1, ENC1, EOMES, ETS2, EVX1, FAM161A, FAM171B, FAM43A, FAM50B, FAM9B, FBXO11, FBXO43, FCAR, FCER1A, FERRY3, FIGN, FMO2, FOXO4, FPR1, FRMD3, GAPT, GCK, GCNT7, GFOD2, GGNBP2,
GINS3, GLIPR1, GPBP1L1, GPRIN1, GPRIN2, GTF3A, GXYLT2, HAPLN2, HCST, HGSNAT, HIVEP2, HOXA6, HSPA6, HTR1F, IFT38, IGSF9B, IL19, IL21R, IL36RN, INSIG2, ITPKC, KANSL1L, KATNIP, KCNJ5-AS1, KCTD7,
KDM6A, KIF14, KLF4, KLHL3, KRT27, KRTDAP, LCMT2, LHFPL6, LINC02872, LINC02905, LMOD3, LRRC36, LSM10, MAGEL2, MAST3, MEX3C, MGAT4A, MGRN1, MIGA1, MINDY2, MIPOL1, MT1X, MYF6, MYL12B, MYO3B,
MYOZ1, N4BP3, NFE2L2, NKX2-1, NOMO1, NPHP4, OR2M3, OR5AS1, OR6F1, PANX3, PARD6A, PCBP4, PCDHAC2, PCDHB15, PDZRN3, PEX12, PHC1, PHF10, PIH1D2, PIK3R6, PIM3, PLEKHN1, PNMA3, PNMA5, PPP1R14C,
PPP2R5B, PRDM8, PRR18, PTCH1, RAB11FIP3, RAG1, RAMP2, RBMS3, RERGL, RGP1, RGS2, RILP, RIMS2, RND1, RNF112, RNF113B, RNF144A, RNF212, RNFT1, RPA4, RPAIN, RTKN2, RUBCN, S100A7A, S1PR4,
SAMD15, SCGB3A1, SCGB3A2, SCN1A, SDHAF4, SEC31B, SEL1L2, SETBP1, SFTPC, SGO2, SHB, SIGLEC8, SKP2, SLC17A6, SLC1A6, SLC25A44, SLC28A3, SLC2A13, SLC36A1, SLC39A1, SLC4A11, SLC61A1, SLC6A14, SLC7A13, SLX4,
SMAD9, SMURF2, SMYD4, SNAI1, SPDYC, SPINK7, SRRM4, SSTR5, STAG3L4, SUMO4, SUPT3H, TAF1B, TBC1D9, TECTB, TEF, TENT2, TERF1, TEX55, THAP10, TIGD7, TLCD3A, TMEM128, TMEM79, TMPRSS4, TMTC1,
TNFRSF11B, TP63, TRAC, TRERF1, TRIM10, TRPC7, TRPM3, TSEN2, TSPAN19, TTC14, TTLL4, UBE2E2, USP21, USP32, VAMP1, VWA3B, WDR17, WDR35, WDR41, XKR4, YIPF2, YJEFN3, ZBED4, ZBP1, ZBTB11,
ZBTB24, ZC3H12C, ZC3H3, ZCCHC7, ZDHHC18, ZFAND4, ZFP62, ZFPM2, ZFYVE9, ZNF132, ZNF142, ZNF212, ZNF277, ZNF296, ZNF343, ZNF382, ZNF404, ZNF460, ZNF569, ZNF580, ZNF597, ZNF646, ZNF655, ZNF749, ZNF784,
ZNF79
